GO term: axis elongation
Species: Xenopus tropicalis
Database: Gene Ontology annotations
Description: The developmental growth that results in the elongation of a line that defines polarity or symmetry in an anatomical structure.
Identifier: GO:0003401
Parent terms: is a developmental growth involved in morphogenesis
Aspect: biological process
Evidence codes: IMP mutant phenotype

Genes annotated directly (34):
- ahnak (AHNAK nucleoprotein): acts upstream of or within, IMP PMID:17112317
- id3 (inhibitor of DNA binding 3, HLH protein): acts upstream of or within, IMP PMID:14745953
- dync2h1 (dynein, cytoplasmic 2, heavy chain 1): acts upstream of or within, IMP PMID:17112317
- spice1 (spindle and centriole associated protein 1): acts upstream of or within, IMP PMID:17112317
- dctn2 (dynactin subunit 2): acts upstream of or within, IMP PMID:17112317
- rad51 (RAD51 recombinase): acts upstream of or within, IMP PMID:17112317
- ywhaq (tyrosine 3-monooxygenase/tryptophan 5-monooxygenase activation protein theta): acts upstream of or within, IMP PMID:17112317
- ywhah (tyrosine 3-monooxygenase/tryptophan 5-monooxygenase activation protein eta): acts upstream of or within, IMP PMID:17112317
- mau2 (MAU2, sister chromatid cohesion factor): acts upstream of or within, IMP PMID:17112317
- ywhab (tyrosine 3-monooxygenase/tryptophan 5-monooxygenase activation protein beta): acts upstream of or within, IMP PMID:17112317
- fzd8 (frizzled class receptor 8): acts upstream of or within, IMP PMID:17112317
- zfp160 (zinc finger protein 160): acts upstream of or within, IMP PMID:17112317
- trmt61a (tRNA methyltransferase 61A): acts upstream of or within, IMP PMID:17112317
- sugt1 (SGT1 homolog, MIS12 kinetochore complex assembly cochaperone): acts upstream of or within, IMP PMID:17112317
- cers2 (ceramide synthase 2): acts upstream of or within, IMP PMID:17112317
- ubn2 (ubinuclein 2): acts upstream of or within, IMP PMID:17112317
- kdm2a (lysine (K)-specific demethylase 2A): acts upstream of or within, IMP PMID:17112317
- ywhae (tyrosine 3-monooxygenase/tryptophan 5-monooxygenase activation protein epsilon): acts upstream of or within, IMP PMID:17112317
- rb1 (retinoblastoma 1): acts upstream of or within, IMP PMID:17112317
- smad7 (SMAD family member 7): acts upstream of or within, IMP PMID:17112317
- pard6b (par-6 family cell polarity regulator beta): acts upstream of or within, IMP PMID:17112317
- timm29 (translocase of inner mitochondrial membrane 29): acts upstream of or within, IMP PMID:17112317
- nodal1 (nodal homolog 1): acts upstream of or within, IMP PMID:17112317
- ext1 (exostosin glycosyltransferase 1): acts upstream of or within, IMP PMID:17112317
- inhbb (inhibin subunit beta B): acts upstream of or within, IMP PMID:17112317
- nipbl (NIPBL, cohesin loading factor): acts upstream of or within, IMP PMID:17112317
- acbd6 (acyl-CoA binding domain containing 6): acts upstream of or within, IMP PMID:17112317
- tp53 (tumor protein p53): acts upstream of or within, IMP PMID:17112317
- heatr5b (HEAT repeat containing 5B): acts upstream of or within, IMP PMID:17112317
- tbx3 (T-box 3): acts upstream of or within, IMP PMID:17112317
- rbl2 (retinoblastoma-like 2): acts upstream of or within, IMP PMID:17112317
- smad4 (SMAD family member 4): acts upstream of or within, IMP PMID:17112317
- hcfc1r1 (host cell factor C1 regulator 1): acts upstream of or within, IMP PMID:17112317
- tmem70 (transmembrane protein 70): acts upstream of or within, IMP PMID:17112317
